Organism: Escherichia coli K-12
Source: Gene Ontology annotations
Aspect: biological process
Evidence codes: IBA biological aspect of ancestor; IDA direct assay; IEA electronic annotation

Genes annotated directly (3):
- mutT (8-oxo-dGTP diphosphatase): involved in, IDA PMID:1309939
- mazG (nucleoside triphosphate pyrophosphohydrolase): involved in, IBA
- dgt: involved in, IEA; IBA

GO term: dGTP catabolic process
The chemical reactions and pathways resulting in the breakdown of dGTP, guanosine triphosphate.
Identifier: GO:0006203
Synonyms: dGTP breakdown; dGTP catabolism; dGTP degradation
Parent terms: is a purine deoxyribonucleotide catabolic process; is a deoxyribonucleoside triphosphate catabolic process; is a purine deoxyribonucleoside triphosphate catabolic process; is a dGTP metabolic process
